Organism: Rattus norvegicus
Source: Reactome, Enrichment Map gene sets
Note: members projected from human orthologs

Genes (64):
Ahctf1, Ankle2, Banf1, Cc2d1b, Ccnb1, Ccnb2, Ccnb2-ps2, Cdk1, Chmp2a, Chmp2b, Chmp3, Chmp4b, Chmp4c, Chmp6, Chmp7, Emd, Ist1, Kpnb1, Lbr, Lmna, Lmnb1, Ndc1, Nup107, Nup133, Nup155,
Nup160, Nup188, Nup205, Nup35, Nup37, Nup43, Nup85, Nup93, Nup98, Pom121, Ppp2ca, Ppp2r1a, Ppp2r2a, Ran, Rangap1, Rbm39, Rcc1, Sec13, Sirt2, Spast, Sumo1, Tuba1a, Tuba1b, Tuba1c, Tuba3b,
Tuba4a, Tuba8, Tubal3, Tubb1, Tubb2a, Tubb2b, Tubb3, Tubb4a, Tubb4b, Tubb6, Ube2i, Vps4a, Vrk1, Vrk2

Pathway: Nuclear Envelope (NE) Reassembly
Identifier: R-RNO-2995410.1
